Organism: Mus musculus
Source: Enrichr library Allen Brain Atlas
Set type: genes expressed above or below the brain average in a brain structure
Resource: http://www.brain-map.org/

Up-regulated or higher (301):
Prpsap1, Aadac, Cd8b1, Thsd1, Agpat5, Pgr, Rbbp6, Il13ra1, Gpr62, Ddx19b, Cbx5, Castor1, Pdik1l, Pcdh8, Tmed4, Insl5, Dnajc11, Zmym3, Ecel1, Gtf2h2, Vat1l, Zdbf2, Ccn4, LOC81691, Rpl19,
Shisa2, Adamts18, Sfxn1, Cpa1, Arhgap4, Sigirr, Dlx1, Rps12, Tbc1d16, Hoxa10, Pnoc, Fhl1, Pcsk1n, Anapc4, Rftn1, Lhx9, Baiap3, Gtf3c5, Ifit1bl2, Rcn1, Map3k15, Commd8, Ngb, Ccnj, Glg1,
Tmem215, Rps26, Rwdd2a, Fxyd4, Sytl4, Oxt, Rab27b, Cebpe, Sh3yl1, Arhgap36, Slc13a1, Hdac6, Rpn2, Nenf, Stard3nl, Atp13a4, P3h3, Fam53a, Tex22, Glra3, Or9a2, Slc67a1, Fabp1, Calcr, Lmo1,
Fstl5, Slc25a34, Trpc5, Gpr87, Sdc2, P2rx1, Ppm1m, Nipsnap3a, Ntrk1, Tom1, Derl2, Cav3, Ern1, Gabrq, Ptpro, Boll, Trh, Spint2, Eef1b2, Rxfp3, Efhd1, Rorb, SERPINA1, Nr2f2, Ift81,
Hpcal1, Ccdc180, Get1, Cct6b, Gpx3, ZNF483, Mest, Arl10, Mpo, Gprasp1, Mttp, Tmem86a, Sema4g, Fbxo10, Jmjd8, Tcea1, Pak3, Lrrc40, Ndn, Cyp26a1, Gpr22, Epm2aip1, Unc5d, Bpifa1, Ddx39b,
KIAA0895, LOC728392, Greb1, Epyc, Rgs16, Frmpd2, Otp, Itih3, Asb4, Sh3kbp1, Rhbdd2, Wdr6, Avp, Abcb7, Trim55, Mesd, Il17b, C12ORF10, Stard4, Tfcp2, Nts, Ints8, Ctxn2, Nynrin, Kmt5c,
Mmachc, Spcs2, Arl6, Heatr1, Cdkn2c, Resp18, Rgs10, Dlk1, Rabif, Gal, Hsd17b13, Cnn2, Ctnna3, Galr1, Pcdh18, Gad2, Ap4m1, Tmem161b, Slc6a11, Gdpd2, Zfp57, Peli1, Haus4, Marchf7, Pbx1,
Tac2, Gsx1, Nfkbid, Stat5b, Gnb2, Sell, Amigo2, Tmem183a, Pacrgl, Dnaja4, Sgcg, Camp, Oprk1, Donson, Grb10, Fkbp6, Podxl2, Gpr101, Cadm1, Gem, Wdpcp, Rps21, Cd200, Krt8, Coq8b,
Eno4, KIAA1024L, Slc5a11, Nnat, Actrt2, Blcap, Ing5, C17ORF80, Arhgap27, Kprp, Tmem190, Tmem176a, Mlc1, Tex101, Tlx2, Maged2, Reg4, Clu, Rpl3l, Grik1, Ar, Tm4sf20, Cln3, Rfesd, Hoxa3,
Hap1, Odad4, Usp11, Esr2, Peg10, Alppl2, S100pbp, Pitpnm1, Pcdh17, Cwc15, Ece2, Cd99l2, Erp29, Cldn22, Rps7, Fscn2, Bub3, Amacr, Epx, Lrrc36, N4bp2l1, Dcxr, Dync2h1, Prmt2, Plxnb2,
Rtl3, Rps19, Trp53bp1, Efna5, Golga5, Ttll4, Tmem209, Tubg2, Gpatch2, B3galnt1, Marcksl1, Igbp1, Txndc5, Ascl1, Vat1, Scg2, Pola1, Syt10, Spata9, Nipal4, Scml4, Sdc4, G6pc1, Fgd6, Cartpt,
Gpld1, Scara5, Gabrg1, Magel2, Crim1, Tfap2e, Eaf2, Parp8, Vax1, Ly86, Mettl1, Rps15, Ssbp4, Nlrx1, Gnl3l, Wsb1, Gnai2, Fbxl4, Esr1, Pdzrn4, Rnpc3, Hesx1, Zcchc12, Gpc3, Fxyd6,
Adam30

Down-regulated or lower (300):
Abca5 Abcb8 Acad11 Acbd5 Actl6a Adamts17 Adcy1 Agap3 Agtpbp1 AKR1C3 Ap1g2 Appl1 Arhgef2 Arhgef37 Arl6ip4 Arl8b Asah2 Asap1 Atg9a Atp5mg Atp6v1g1 Bag5 Bbs1 Bin3 Brsk2
Btbd1 Bzw2 C11ORF87 C14ORF159 C15ORF59 C4ORF19 C4ORF50 C6ORF47 C9ORF3 Cacnb4 Capn1 Cbx8 Ccdc43 Ccdc66 Ccdc88a Cd164l2 Cdc37 Cdk14 Cdk5rap2 Cds1 Celsr2 Cep43 Cerk Chchd7 Clgn
Cog6 Coq9 Coro1b Coxfa4 Cpeb1 Cpeb3 Dapk3 Ddx21 Ddx49 Dexi Dhx16 Dhx37 Dolk Drg2 Ehmt2 Eif1ax Eif2b3 EIF2S3 Eml1 Eml4 Eno1 Eny2 Epha8 Erf Exoc6b
Exoc8 Fam131b Fbrsl1 Fbxo7 Fibcd1 Foxk2 Fxyd3 Galnt9 Gbf1 Gfod1 Glrx5 Glt8d2 Gnal Gnb5 Gpr12 Gpr158 Gramd1b Grb14 Gspt1 Gtf2e1 Gtf2h5 Gtpbp1 Gucy1a2 Hccs Hcfc1r1
Hdac1 Hdac9 Hephl1 Hexa Hkdc1 Cpd Hoxd1 Hpgd Iffo1 Igf1r Impa1 Inhbb Inpp4a Ints6l Irag2 Isca2 Kansl1l Katnb1 Kazald1 Kcnj11 Kcnj3 Kcnk1 Kcnma1 Kcnn1 Kcnq2
Kctd3 Kif1c Kmt5a Kpna2 Krt222 Krt73 Krt77 Kyat3 Lamtor3 Larp4 Larp6 Lats2 Lrig2 Lrrfip1 Bap1 Man2a1 Mapk13 Mapk8 Mark1 Mbd1 Mcm2 Mecr Med24 Med4 Mfap3l
Mix23 Mllt6 Mlxip Mob2 Mon1a Mrpl3 Mrps27 Mtch2 Mthfd2l Mybphl Mylk3 Napg Ncapd3 Ncapg Ncbp2 Ndufa3 Nek1 Nfib Nfic Nkiras1 Nlrp4e Notch1 Nox1 Nphp4 Nploc4
Nrcam Nsmce2 Ntng2 Nuak2 Ogfrl1 OR7A17 Pacrg Pacsin3 Paqr9 Parg Patj Pcnx2 Pde7a Pdhx Pfkfb2 Pgs1 Plaa Pls1 Pole4 Polg Polr3a Porcn Ppm1b Ppm1h Ppp1r3d
Ppp2r2a Prcp Prkca Prrt3 Ptar1 Ptcd3 Ptk7 Pygo2 Qtman Rab11fip5 Rab3ip Rabep1 Rad52 Ralgapa2 Rbl2 Rcbtb1 Rhou Rims1 Rnf166 Rnf217 Rpa1 Rpp14 Rps6ka3 Rpusd3 Ruvbl1
Rwdd1 Sack1d Sae1 Sclt1 Scn4b Scn8a Scnn1b Scrn3 Scrt2 Septin5 Septin7 Serf2 Sgpl1 Sh3pxd2a Siae SIAH1 Siah2 Sin3a Skic8 Slc25a37 Slc34a3 Slc6a8 Slu7 Smad1 Smc2
Smg6 Snf8 Soat1 St3gal6 Stag1 Stard10 Suds3 Supv3l1 Sv2b Syt7 Taf1b Taf2 Tbc1d9 Tfap2a Tfec Tfip11 Tmem170 Tmem184c Tmprss4 Tnks2 Tomm22 Trak1 Trim23 Trim33 Trim37
Ttll7 Txlna Uba3 Ube2g1 Ube4b Uevld Ugt1a6a Usp48 Vax2 Vps13a Wasf3 Wrap53 Wwp1 Ypel4 Zc3h7b Zfp2 Zfp212 Zfp382 Zfp608 Zfp62 Zkscan6 Zmat3 ZNF180 Zp3 Zswim7

Gene list: mantle zone of PO2
